Set: PMC5714221 F9
Species: Homo sapiens
Database: Enrichr library PFOCR Pathways 2023
Study: PMC5714221
Set type: genes read from a pathway figure of a published paper
Resource: https://pfocr.wikipathways.org/

Genes (9):
DDX60, IRF1, IRF3, IRF7, IRF9, JAK1, STAT1, STAT2, TYK2
